Organism: Homo sapiens
Source: HGNC gene groups

Members (4):
MINK1, MAP4K4, TNIK, NRK

Gene group: MAP4K family (GCK-IV subfamily) (MAP4K)
The mitogen-activated kinase kinase kinase kinases (MAP4Ks) are split across two subfamilies. There are 4 members of the GCK-IV subfamily. References: PMID:19399514, PMID:28993483.
Identifier: HGNC group 3775
Parent terms: subgroup of Mitogen-activated protein kinase kinase kinase kinases (MAP4K)
